Disease: familial isolated hypoparathyroidism 2
Species: Drosophila melanogaster
Database: Alliance of Genome Resources disease annotations
Description: A familial isolated hypoparathyroidism that has material basis in homozygous mutation in the glial cells missing transcription factor-2 GCM2 gene on chromosome 6p24. Some patients have been reported with heterozygous mutations in the GCM2 gene.
Identifier: DOID:0061151
Synonyms: FIH2
Parent terms: is a autosomal dominant disease; is a autosomal recessive disease; is a familial isolated hypoparathyroidism
Evidence codes: IEA electronic annotation

Associated genes (2):
- gcm (glial cells missing): implicated via orthology, IEA based on GCM2 (Hsa)
- gcm2 (gcm2): implicated via orthology, IEA based on GCM2 (Hsa)
